Plasmodium falciparum Palo Alto/Uganda: curated Gene Ontology annotations
Source: UniProt-GOA
Evidence codes: EXP inferred from experiment; ISS sequence or structural similarity

extracellular region (cellular component, GO:0005576)
- MSP1 (Merozoite surface protein 1): located in, ISS

plasma membrane (cellular component, GO:0005886)
- MSP1: located in, ISS
- SUB2 (Subtilisin-like protease 2): located in, EXP PMID:10339607

symbiont-containing vacuole (cellular component, GO:0020003)
- P13822 (S-antigen protein): located in, ISS

vacuolar membrane (cellular component, GO:0005774)
- MSP1: located in, ISS

serine-type endopeptidase activity (molecular function, GO:0004252)
- SUB2: enables, ISS
